# carboxylic acid transport

Organism: Rattus norvegicus
Source: Gene Ontology annotations
Aspect: biological process
Further genes annotated only to more specific terms: 319
Evidence codes: ISO sequence orthology

The directed movement of carboxylic acids into, out of or within a cell, or between cells, by means of some agent such as a transporter or pore. Carboxylic acids are organic acids containing one or more carboxyl (COOH) groups or anions (COO-).

Genes annotated directly (1):
- Atp1a3 (ATPase Na+/K+ transporting subunit alpha 3): acts upstream of or within, ISO

Identifier: GO:0046942
Parent terms: is a organic acid transport
Child terms with annotated genes: sulfur amino acid transport (14); beta-alanine transport (3); dicarboxylic acid transport (87); tricarboxylic acid transport (8); asparagine transport (8); monocarboxylic acid transport (156); sialic acid transport (1); aromatic amino acid transport (14); branched-chain amino acid transport (14); L-amino acid transport (94); gamma-aminobutyric acid transport (21); glycine transport (18); ornithine transport (8); phenylalanine transport (5); threonine transport (1); alanine transport (20); serine transport (9); hydroxyproline transport (1); D-amino acid transport (8); icosanoid transport (46); carboxylic acid transmembrane transport (151); ganglioside GM1 transport to membrane (1)
